microRNA set: CCDC3
Species: Homo sapiens
Database: miEAA, miRTarBase mature

microRNAs (1):
- hsa-miR-124-3p
